Organism: Macaca mulatta
Source: Gene Ontology annotations
Aspect: biological process
Evidence codes: IEA electronic annotation

Genes annotated directly (1):
- TRPV4 (transient receptor potential cation channel subfamily V member 4): involved in, IEA

GO term: blood vessel endothelial cell delamination
The process of negative regulation of cell adhesion that results in blood vessel endothelial cells splitting off from an existing endothelial sheet.
Identifier: GO:0097497
Parent terms: is a delamination
